Organism: Canis lupus familiaris
Source: Gene Ontology annotations
Aspect: molecular function
Evidence codes: IEA electronic annotation

Genes annotated directly (1):
- LOC119869278 (lysosomal cobalamin transporter ABCD4): enables, IEA

GO term: ABC-type vitamin B12 transporter activity
Enables the transfer of a solute or solutes from one side of a membrane to the other according to the reaction: vitamin B12(out) + ATP + H2O = ADP + an vitamin B12(in) + H+ + phosphate. Vitamin B12 is alkylcob(III)alamin.
Identifier: GO:0015420
Synonyms: ATP-dependent vitamin B12 transmembrane transporter activity; ATPase-coupled cobalamin transmembrane transporter activity; cobalamin ABC transporter; vitamin B12 ABC transporter activity
Parent terms: is a vitamin transmembrane transporter activity; is a ABC-type transporter activity
